negative regulation of polyamine transmembrane transport
Rattus norvegicus, Gene Ontology annotations

Any process that stops, prevents or reduces the frequency, rate or extent of polyamine transmembrane transport.

Identifier: GO:1902268
Synonyms: down regulation of polyamine transmembrane transport; down-regulation of polyamine transmembrane transport; downregulation of polyamine transmembrane transport
Parent terms: is a negative regulation of transmembrane transport; is a regulation of polyamine transmembrane transport
Regulates: negatively regulates polyamine transmembrane transport
Aspect: biological process
Evidence codes: IEA electronic annotation; IMP mutant phenotype; ISO sequence orthology

Genes annotated directly (3):
- Oaz1 (ornithine decarboxylase antizyme 1): involved in, IMP PMID:8166639; IEA; ISO
- Oaz2 (ornithine decarboxylase antizyme 2): involved in, IEA; ISO
- Oaz3 (ornithine decarboxylase antizyme 3): involved in, IEA; ISO
